Organism: Homo sapiens
Source: Enrichr library Rummagene transcription factors
Set type: gene sets mined from supplementary tables of open-access papers
Resource: https://rummagene.com/

Genes (31):
- ACAA2 (acetyl-CoA acyltransferase 2)
- ADD3 (adducin 3)
- ANG (angiogenin)
- BCL2L1 (BCL2 like 1)
- BPHL (biphenyl hydrolase like)
- CFP (complement factor properdin)
- CKB (creatine kinase B)
- DDX21 (DExD-box helicase 21)
- FARP1 (FERM, ARH/RhoGEF and pleckstrin domain protein 1)
- FSHB (follicle stimulating hormone subunit beta)
- GLRX (glutaredoxin)
- GPX4 (glutathione peroxidase 4)
- GTF2H5 (general transcription factor IIH subunit 5)
- HIF1A (hypoxia inducible factor 1 subunit alpha)
- IDH3A (isocitrate dehydrogenase (NAD(+)) 3 catalytic subunit alpha)
- IDH3G (isocitrate dehydrogenase (NAD(+)) 3 non-catalytic subunit gamma)
- LAMP2 (lysosome associated membrane protein 2)
- LBR (lamin B receptor)
- MAPK14 (mitogen-activated protein kinase 14)
- MEP1B (meprin A subunit beta)
- MT1X (metallothionein 1X)
- MT2A (metallothionein 2A)
- NUPR1 (nuclear protein 1, transcriptional regulator)
- PIK3CB (phosphatidylinositol-4,5-bisphosphate 3-kinase catalytic subunit beta)
- PRCP (prolylcarboxypeptidase)
- PRRX1 (paired related homeobox 1)
- RPL22 (ribosomal protein L22)
- RPL39 (ribosomal protein L39)
- SLC7A5 (solute carrier family 7 member 5)
- SYNPO (synaptopodin)
- TMEM176A (transmembrane protein 176A)

Gene set: PMC8724844-bt-30-1-98-supple2.xlsx-Hallmark pathways-KLF4 KLF4
Study: PMC8724844
